B cell proliferation involved in immune response (GO:0002322)
Mus musculus, miEAA, GO Annotations indirect mature

microRNAs (16):
- mmu-let-7e-5p
- mmu-miR-181a-5p
- mmu-miR-182-5p
- mmu-miR-1b-5p
- mmu-miR-203-3p
- mmu-miR-24-3p
- mmu-miR-27a-3p
- mmu-miR-3097-5p
- mmu-miR-324-3p
- mmu-miR-425-5p
- mmu-miR-466b-3p
- mmu-miR-466c-3p
- mmu-miR-466f-3p
- mmu-miR-466m-3p
- mmu-miR-466o-3p
- mmu-miR-466p-3p
